Organism: Homo sapiens
Source: Harmonizome dataset GO Biological Process Annotations 2015
Set type: biological process

Genes (127):
- B9D1 (B9 domain containing 1)
- PCM1 (pericentriolar material 1)
- TTLL3 (tubulin tyrosine ligase like 3)
- SEPTIN2 (septin 2)
- ATP6V0D1 (ATPase H+ transporting V0 subunit d1)
- CEP162 (centrosomal protein 162)
- PKHD1 (PKHD1 ciliary IPT domain containing fibrocystin/polyductin)
- NEK1 (NIMA related kinase 1)
- CEP41 (centrosomal protein 41)
- TMEM67 (transmembrane protein 67)
- IFT56 (intraflagellar transport 56)
- RPGRIP1L (RPGRIP1 like)
- DZIP1L (DAZ interacting zinc finger protein 1 like)
- SSX2IP (SSX family member 2 interacting protein)
- ATP6V1D (ATPase H+ transporting V1 subunit D)
- SPAG16 (sperm associated antigen 16)
- IFT46 (intraflagellar transport 46)
- SCLT1 (sodium channel and clathrin linker 1)
- ZMYND10 (zinc finger MYND-type containing 10)
- BBIP1 (BBSome interacting protein 1)
- DNAI2 (dynein axonemal intermediate chain 2)
- RFX4 (regulatory factor X4)
- TTC17 (tetratricopeptide repeat domain 17)
- WDR35 (WD repeat domain 35)
- ABLIM1 (actin binding LIM protein 1)
- OCRL (OCRL inositol polyphosphate-5-phosphatase)
- IFT122 (intraflagellar transport 122)
- TMEM107 (transmembrane protein 107)
- MKKS (MKKS centrosomal shuttling protein)
- BBOF1 (basal body orientation factor 1)
- DZIP1 (DAZ interacting zinc finger protein 1)
- CPLANE2 (ciliogenesis and planar polarity effector complex subunit 2)
- TMEM17 (transmembrane protein 17)
- NPHP1 (nephrocystin 1)
- TMEM237 (transmembrane protein 237)
- KIF24 (kinesin family member 24)
- FAM161A (FAM161 centrosomal protein A)
- CEP250 (centrosomal protein 250)
- NME5 (NME/NM23 family member 5)
- RAB1A (RAB1A, member RAS oncogene family)
- KIAA0586 (KIAA0586)
- CEP290 (centrosomal protein 290)
- FLNA (filamin A)
- C2CD3 (C2 domain containing 3 centriole elongation regulator)
- CC2D2A (coiled-coil and C2 domain containing 2A)
- RAB8A (RAB8A, member RAS oncogene family)
- BBS7 (Bardet-Biedl syndrome 7)
- MNS1 (meiosis specific nuclear structural 1)
- RFX3 (regulatory factor X3)
- LAMA5 (laminin subunit alpha 5)
- HYDIN (HYDIN axonemal central pair apparatus protein)
- CEP89 (centrosomal protein 89)
- AHI1 (Abelson helper integration site 1)
- CCDC28B (coiled-coil domain containing 28B)
- SNX10 (sorting nexin 10)
- BBS4 (Bardet-Biedl syndrome 4)
- IFT81 (intraflagellar transport 81)
- IFT70B (intraflagellar transport 70B)
- MKS1 (MKS transition zone complex subunit 1)
- BBS2 (Bardet-Biedl syndrome 2)
- RAB23 (RAB23, member RAS oncogene family)
- CFAP126 (cilia and flagella associated protein 126)
- B9D2 (B9 domain containing 2)
- FNBP1L (formin binding protein 1 like)
- IFT57 (intraflagellar transport 57)
- DNAAF1 (dynein axonemal assembly factor 1)
- POC1B (POC1 centriolar protein B)
- TMEM231 (transmembrane protein 231)
- CILK1 (ciliogenesis associated kinase 1)
- IFT80 (intraflagellar transport 80)
- DYNC2H1 (dynein cytoplasmic 2 heavy chain 1)
- CEP126 (centrosomal protein 126)
- ONECUT1 (one cut homeobox 1)
- BBS1 (Bardet-Biedl syndrome 1)
- TMEM138 (transmembrane protein 138)
- FOXJ1 (forkhead box J1)
- STK36 (serine/threonine kinase 36)
- DNAAF3 (dynein axonemal assembly factor 3)
- TTBK2 (tau tubulin kinase 2)
- TTC8 (tetratricopeptide repeat domain 8)
- TMEM216 (transmembrane protein 216)
- IFT25 (intraflagellar transport 25)
- RAB17 (RAB17, member RAS oncogene family)
- WDR19 (WD repeat domain 19)
- RAB8B (RAB8B, member RAS oncogene family)
- BBS10 (Bardet-Biedl syndrome 10)
- IFT20 (intraflagellar transport 20)
- DNAAF11 (dynein axonemal assembly factor 11)
- CEP164 (centrosomal protein 164)
- CCNO (cyclin O)
- FUZ (fuzzy planar cell polarity protein)
- CEP83 (centrosomal protein 83)
- FBF1 (Fas binding factor 1)
- ARL6 (ARF like GTPase 6)
- KIF27 (kinesin family member 27)
- ABLIM3 (actin binding LIM protein family member 3)
- RP1 (RP1 axonemal microtubule associated)
- ONECUT2 (one cut homeobox 2)
- E2F4 (E2F transcription factor 4)
- CFAP263 (cilia and flagella associated protein 263)
- BBS9 (Bardet-Biedl syndrome 9)
- IQCB1 (IQ motif containing B1)
- IFT172 (intraflagellar transport 172)
- KIF3A (kinesin family member 3A)
- CEP20 (centrosomal protein 20)
- IFT140 (intraflagellar transport 140)
- MCIDAS (multiciliate differentiation and DNA synthesis associated cell cycle protein)
- CELSR2 (cadherin EGF LAG seven-pass G-type receptor 2)
- IFT74 (intraflagellar transport 74)
- CELSR3 (cadherin EGF LAG seven-pass G-type receptor 3)
- VANGL2 (VANGL planar cell polarity protein 2)
- ACTR2 (actin related protein 2)
- IFT38 (intraflagellar transport 38)
- NPHP4 (nephrocystin 4)
- TCTN2 (tectonic family member 2)
- PCNT (pericentrin)
- TOPORS (TOP1 binding arginine/serine rich protein, E3 ubiquitin ligase)
- ARL13B (ARF like GTPase 13B)
- RPGR (retinitis pigmentosa GTPase regulator)
- NECTIN2 (nectin cell adhesion molecule 2)
- INTU (inturned planar cell polarity protein)
- CATIP (ciliogenesis associated TTC17 interacting protein)
- IFT70A (intraflagellar transport 70A)
- BBS5 (Bardet-Biedl syndrome 5)
- WDPCP (WD repeat containing planar cell polarity effector)
- IFT54 (intraflagellar transport 54)
- DYNC2LI1 (dynein cytoplasmic 2 light intermediate chain 1)

Gene list: cilium organization
A process that is carried out at the cellular level which results in the assembly, arrangement of constituent parts, or disassembly of a cilium, a specialized eukaryotic organelle that consists of a filiform extrusion of the cell surface. Each cilium is bounded by an extrusion of the cytoplasmic membrane, and contains a regular longitudinal array of microtubules, anchored basally in a centriole. (Gene Ontology, GO_0044782)
Link: http://amigo.geneontology.org/amigo/term/GO:0044782
